# 12941627-table1a

Organism: Homo sapiens
Source: Harmonizome dataset GeneSigDB Published Gene Signatures
Set type: PubMedID
Association: gene-PubMedID associations by PubMedID of publication reporting gene signature
Measurement: association by data aggregation

Genes (67):
- ABCG2 (ATP binding cassette subfamily G member 2 (JR blood group))
- ACLY (ATP citrate lyase)
- ACSS2 (acyl-CoA synthetase short chain family member 2)
- AGFG1 (ArfGAP with FG repeats 1)
- AKAP12 (A-kinase anchoring protein 12)
- ALDH18A1 (aldehyde dehydrogenase 18 family member A1)
- APLN (apelin)
- ARL6IP1 (ARL6 interacting reticulophagy regulator 1)
- BCAT1 (branched chain amino acid transaminase 1)
- BNIP3 (BCL2 interacting protein 3)
- CA8 (carbonic anhydrase 8 (inactive))
- CCNB1 (cyclin B1)
- CCND1 (cyclin D1)
- CCND2 (cyclin D2)
- CDK1 (cyclin dependent kinase 1)
- CHAF1A (chromatin assembly factor 1 subunit A)
- CKS1B (CDC28 protein kinase regulatory subunit 1B)
- CLIC4 (CLIC family member 4)
- CNBP (CCHC-type zinc finger nucleic acid binding protein)
- CPQ (carboxypeptidase Q)
- CS (citrate synthase)
- ECT2 (epithelial cell transforming 2)
- ELOVL6 (ELOVL fatty acid elongase 6)
- ENO1 (enolase 1)
- FABP7 (fatty acid binding protein 7)
- GALK1 (galactokinase 1)
- GLG1 (golgi glycoprotein 1)
- GYS1 (glycogen synthase 1)
- HIGD1A (HIG1 hypoxia inducible domain family member 1A)
- HMGB2 (high mobility group box 2)
- IDH3A (isocitrate dehydrogenase (NAD(+)) 3 catalytic subunit alpha)
- IPO5 (importin 5)
- JMJD6 (jumonji domain containing 6, arginine demethylase and lysine hydroxylase)
- KIFC1 (kinesin family member C1)
- LRRFIP1 (LRR binding FLII interacting protein 1)
- MCM2 (minichromosome maintenance complex component 2)
- MCM4 (minichromosome maintenance complex component 4)
- MCM6 (minichromosome maintenance complex component 6)
- MMP15 (matrix metallopeptidase 15)
- MOGS (mannosyl-oligosaccharide glucosidase)
- MTHFD2 (methylenetetrahydrofolate dehydrogenase (NADP+ dependent) 2, methenyltetrahydrofolate cyclohydrolase)
- MYC (MYC proto-oncogene, bHLH transcription factor)
- MYH8 (myosin heavy chain 8)
- NCSTN (nicastrin)
- NUP88 (nucleoporin 88)
- OLIG2 (oligodendrocyte transcription factor 2)
- PCNA (proliferating cell nuclear antigen)
- PDHA1 (pyruvate dehydrogenase E1 subunit alpha 1)
- PFKFB3 (6-phosphofructo-2-kinase/fructose-2,6-biphosphatase 3)
- PIGQ (phosphatidylinositol glycan anchor biosynthesis class Q)
- PTBP1 (polypyrimidine tract binding protein 1)
- PTTG1 (PTTG1 regulator of sister chromatid separation, securin)
- RACGAP1 (Rac GTPase activating protein 1)
- RBP1 (retinol binding protein 1)
- RNF141 (ring finger protein 141)
- RPL3 (ribosomal protein L3)
- RPS6KA1 (ribosomal protein S6 kinase A1)
- RUVBL2 (RuvB like AAA ATPase 2)
- SCARB1 (scavenger receptor class B member 1)
- SLC25A5 (solute carrier family 25 member 5)
- SOX3 (SRY-box transcription factor 3)
- TACC3 (transforming acidic coiled-coil containing protein 3)
- TK1 (thymidine kinase 1)
- TNC (tenascin C)
- TUBB (tubulin beta class I)
- UPP1 (uridine phosphorylase 1)
- VLDLR (very low density lipoprotein receptor)

Study: PMID:12941627
Link: http://genesigdb.org/genesigdb/signaturedetail.jsp?signatureId=12941627-table1a
